Organism: Homo sapiens
Source: Harmonizome dataset Roadmap Epigenomics Histone Modification Site Profiles
Set type: histone modification site profile
Association: gene-histone modification site profile associations by modification of histone near gene in cell or tissue
Measurement: histone DNA-binding by ChIP-seq

Genes (150):
SNORD58C, SNORD32A, ALKBH4, SNORD115-35, PPOX, SNORA53, PCDHB11, ITPK1-AS1, SNORD30, POU5F1P4, DLGAP3, MIR4672, CATSPERQ, GPAA1, SNORD115-10, LINC00852, MIR1301, MIR4742, MPHOSPH10, SNORD115-3, MIR381, TMEM147, LOC100506469, MIR4653, MIR323A,
SNORA55, LOC100130357, PTPN6, MTA2, MIR4685, KCNK7, SOX10, CYB561D2, MIR302A, MIR590, PNLDC1, SCARNA14, GNB3, GAL3ST1, UTP14C, SNORD29, MIR302D, PTPRA, RPS9, SDHD, PSPC1, VEZF1, MIR367, LRWD1, SNORD119,
SNORD11B, CYCSP52, MIR4458, MIR641, SNORD83B, MGAT5, SCARNA11, SNORD4B, SNORA11B, SCARNA12, MIR4296, SNORA70G, MDP1, HMGN2P46, SNORD115-47, PLAC8L1, MIR107, NPB, SCARNA5, CHST5, CNTRL, CD27, MIR4668, MIR4712, KLRA1P,
SNORD31, MVP, MIR941-2, SNORD88A, MIR4648, NCOA1, MIR671, MIR4747, MIR758, MIR647, GNG3, TSSK4, MIR487A, NPRL2, SNORD88B, ANKZF1, LOC100130705, ATG9A, MIRLET7D, ZNF446, SNORD97, HACL1, RPL27A, MIR3064, SNORD22,
CFAP119, MIR4769, ZNHIT2, LRFN1, IKBKG, TMEM150A, MCEE, SNORD66, MIR4709, OMP, POLR2C, RPL19P12, MIR487B, LOC100506548, RPS15A, TMTC3, EDC4, RRP8, MIR3126, SNORD42A, MIR4706, SNORD124, AGER, SNORA67, MIR941-3,
MIR941-4, MIR302C, MIR4657, DBIL5P2, SNORA10, SNORD138, LOC441455, LOC392196, MIR4743, LOC100506730, MIR302B, DENND2A, MIR186, MIR5047, SNORD15B, FAM174C, SARNP, ORMDL2, SF3B4, BTD, LOC653160, CAPN10, RPL13P5, ILK, ANKMY1

Set: H3K36me3_Brain Cingulate Gyrus
